microRNA set: RP5-936J12.1
Species: Homo sapiens
Database: miEAA, NPInter mature

microRNAs (1):
hsa-miR-106a-3p
